Organism: Homo sapiens
Source: Gene Ontology annotations
Aspect: biological process
Evidence codes: IEA electronic annotation; IMP mutant phenotype; ISS sequence or structural similarity

Genes annotated directly (10):
- CTF1 (cardiotrophin 1): involved in, IEA
- LEP (leptin): involved in, IEA
- TTN (titin): involved in, IMP PMID:11846417
- CSRP3 (cysteine and glycine rich protein 3): involved in, IMP PMID:12507422
- MIR195 (microRNA 195): involved in, ISS (occurs in cardiac muscle cell)
- RYR2 (ryanodine receptor 2): involved in, ISS
- TCAP (titin-cap): involved in, IMP PMID:15582318
- MIR15B (microRNA 15b): involved in, ISS
- HTR2B (5-hydroxytryptamine receptor 2B): involved in, ISS; IEA
- PAK2 (p21 (RAC1) activated kinase 2): involved in, IEA

Further genes annotated to more specific terms (13):
- CAMTA2 (calmodulin binding transcription activator 2)
- GATA4 (GATA binding protein 4)
- HDAC4 (histone deacetylase 4)
- INPP5F (inositol polyphosphate-5-phosphatase F)
- KLF15 (KLF transcription factor 15)
- MEIS1 (Meis homeobox 1)
- MIR199A1 (microRNA 199a-1)
- MIR23A (microRNA 23a)
- MIR24-1 (microRNA 24-1)
- NPPA (natriuretic peptide A)
- PDLIM5 (PDZ and LIM domain 5)
- SMAD4 (SMAD family member 4)
- SORBS2 (sorbin and SH3 domain containing 2)

GO term: cardiac muscle hypertrophy
The enlargement or overgrowth of all or part of the heart muscle due to an increase in size of cardiac muscle cells without cell division.
Identifier: GO:0003300
Parent terms: is a striated muscle hypertrophy
Child terms with annotated genes: physiological cardiac muscle hypertrophy (9); cardiac muscle hypertrophy in response to stress (6)
